Swr1 complex
Candida dubliniensis CD36, Gene Ontology annotations

A multisubunit protein complex that is involved in chromatin remodeling. It is required for the incorporation of the histone variant H2AZ into chromatin. In S. cerevisiae, the complex contains Swr1p, a Swi2/Snf2-related ATPase, and 12 additional subunits.

Identifier: GO:0000812
Synonyms: SWR-C
Parent terms: is a histone deacetylase complex; is a INO80-type complex; part of nuclear chromosome
Aspect: cellular component
Evidence codes: IEA electronic annotation

Genes annotated directly (1):
- HTA3 (histone H2AZ): part of, IEA
